Organism: Arabidopsis thaliana
Source: Gene Ontology annotations
Aspect: biological process
Evidence codes: IBA biological aspect of ancestor; IMP mutant phenotype

Genes annotated directly (2):
- AT5G18700 (kinase family with ARM repeat domain-containing protein): involved in, IMP PMID:23451828; IBA
- TES (ATP binding microtubule motor family protein): acts upstream of or within, IMP PMID:12694597

GO term: radial microtubular system formation
Formation of radial microtubular systems during male meiotic cytokinesis in plants.
Identifier: GO:0010245
Parent terms: is a microtubule cytoskeleton organization
